Organism: Danio rerio
Source: FishEnrichr library Phenotype GeneRIF
Set type: genes linked to the term through PubMed papers that mention both

Genes (9):
- cldn5a (claudin 5a)
- pard3ab (par-3 family cell polarity regulator alpha, b)
- epha4b (eph receptor A4b)
- pard6gb (par-6 family cell polarity regulator gamma b)
- cd164 (CD164 molecule, sialomucin)
- epha6 (eph receptor A6)
- vangl2 (VANGL planar cell polarity protein 2)
- hmx1 (H6 family homeobox 1)
- mmp14a (matrix metallopeptidase 14a (membrane-inserted))

Gene set: establishment of epithelial cell polarity
